Organism: Homo sapiens
Source: miEAA, NPInter mature

microRNAs (1):
- hsa-miR-497-3p

microRNA set: hsa circ 0018289
